Organism: Mus musculus
Source: Rat Genome Database disease ontology annotations
Evidence codes: IEP expression pattern; IMP mutant phenotype; ISO sequence orthology

Genes annotated directly (51):
- Lepr (leptin receptor): ISO from CTD PMID:29191728
- Cd82 (CD82 antigen): ISO PMID:15277499
- Proc (protein C): ISO from ClinVar PMID:24796542
- Angpt1 (angiopoietin 1): ISO from CTD PMID:30476904
- Cacna1a (calcium channel, voltage-dependent, P/Q type, alpha 1A subunit): ISO from ClinVar PMID:18597946
- Kcnn4 (potassium intermediate/small conductance calcium-activated channel, subfamily N, member 4): ameliorates, ISO PMID:27174668
- Itgb1 (integrin beta 1 (fibronectin receptor beta)): ISO from CTD PMID:12851778
- Atrx (ATRX, chromatin remodeler): ISO from ClinVar PMID:23352163
- Cyp27a1 (cytochrome P450, family 27, subfamily a, polypeptide 1): ISO from ClinVar PMID:10406988
- Mapk3 (mitogen-activated protein kinase 3): ISO from CTD PMID:19402951
- Tnr (tenascin R): ISO from CTD PMID:15120744
- Itgb4 (integrin beta 4): ISO from CTD PMID:12851778
- Atp7a (ATPase, copper transporting, alpha polypeptide): ISO from ClinVar PMID:18414213
- Bmp7 (bone morphogenetic protein 7): ISO PMID:17696121
- Itga2 (integrin alpha 2): ISO from CTD PMID:12851778
- Itga5 (integrin alpha 5 (fibronectin receptor alpha)): ISO from CTD PMID:12851778
- Odad3 (outer dynein arm docking complex subunit 3): ISO from ClinVar PMID:25192045
- Itgb3 (integrin beta 3): ISO from CTD PMID:12851778
- Bdnf (brain derived neurotrophic factor): ISO from CTD PMID:21087489
- Rab5c (RAB5C, member RAS oncogene family): ISO from ClinVar PMID:25741868
- Fgf2 (fibroblast growth factor 2): ISO from CTD PMID:21087489
- Iars2 (isoleucine-tRNA synthetase 2, mitochondrial): ISO from ClinVar PMID:25741868
- Grm8 (glutamate receptor, metabotropic 8): ISO from CTD PMID:11226630
- Dyrk1a (dual-specificity tyrosine phosphorylation regulated kinase 1a): ISO from ClinVar PMID:25741868
- Ptch1 (patched 1): ISO from ClinVar PMID:25637381
- Tnfrsf21 (tumor necrosis factor receptor superfamily, member 21): ISO from CTD PMID:24113175
- Sod1 (superoxide dismutase 1, soluble): ISO from CTD PMID:24918341
- Sncg (synuclein, gamma): IMP PMID:19246516
- Mapk1 (mitogen-activated protein kinase 1): ISO from CTD PMID:19402951
- Pomgnt1 (protein O-linked mannose beta 1,2-N-acetylglucosaminyltransferase): IMP PMID:21970971
- Cpt2 (carnitine palmitoyltransferase 2): ISO from ClinVar PMID:10090476
- Itga1 (integrin alpha 1): ISO from CTD PMID:12851778
- Tubb2a (tubulin, beta 2A class IIA): ISO from ClinVar PMID:25741868
- Adk (adenosine kinase): IEP PMID:21964979
- Bmp4 (bone morphogenetic protein 4): ISO PMID:17696121
- Kcnk3 (potassium channel, subfamily K, member 3): ISO from CTD PMID:18671295
- Itga4 (integrin alpha 4): ISO from CTD PMID:12851778
- Epha4 (Eph receptor A4): IMP PMID:15537875
- Slc13a5 (solute carrier family 13 (sodium-dependent citrate transporter), member 5): ISO from ClinVar PMID:25741868
- App (amyloid beta precursor protein): ISO from CTD PMID:27567873
- Vip (vasoactive intestinal polypeptide): IEP PMID:21281617
- Lamc1 (laminin, gamma 1): ISO from CTD PMID:30476904
- Zeb2 (zinc finger E-box binding homeobox 2): ISO PMID:34852714
- Mapt (microtubule-associated protein tau): ISO PMID:19155101
- Vim (vimentin): ISO PMID:15684657; ISO PMID:21958862
- Psen1 (presenilin 1): ISO from CTD PMID:27567873
- Pten (phosphatase and tensin homolog): ISO from ClinVar PMID:20301661
- Pex6 (peroxisomal biogenesis factor 6): ISO from ClinVar PMID:19877282
- Gfap (glial fibrillary acidic protein): ISO from CTD PMID:12183020
- Naa10 (N(alpha)-acetyltransferase 10, NatA catalytic subunit): ISO from ClinVar PMID:25099252
- Hivep2 (human immunodeficiency virus type I enhancer binding protein 2): ISO from ClinVar PMID:28492532

Genes annotated directly: ISO from ClinVar (6):
Abca4, Atp13a2, Gata3, Mbd5, Med13l, Trrap

Shown not to apply (1):
- Epha4 : no association, IMP PMID:20170651

Disease: Gliosis
The production of a dense fibrous network of neuroglia; includes astrocytosis, which is a proliferation of astrocytes in the area of a degenerative lesion.
Identifier: DOID:9007402
Synonyms: Astrocytosis; astrogliosis; Glioses; reactive astrogliosis
Parent terms: is a Pathologic Processes
